Organism: Homo sapiens
Source: Enrichr library GO Biological Process 2026
Set type: genes annotated to a Gene Ontology biological process
Resource: http://www.geneontology.org/

Genes (13):
ARL2, EIF6, EP300, GCK, GCKR, HIF1A, JMJD8, OGT, PRKAG1, PRKAG2, PRKAG3, SLC2A6, ZBTB7A

Gene list: Regulation of Purine Nucleotide Catabolic Process (GO:0033121)
